# GO0031594 neuromuscular junction

Organism: Rattus norvegicus
Source: miEAA, miRWalk GO mature

microRNAs (3):
rno-miR-29b-3p rno-miR-485-5p rno-miR-124-3p
